Organism: Saccharomyces cerevisiae
Source: YeastCyc, ConsensusPathDB

Genes (2):
ARG82, IPK1

Pathway: 1D-myo-inositol hexakisphosphate biosynthesis I  (from Ins(1,4,5)P3)
